microRNA set: chr5 15870590 15891873
Species: Arabidopsis thaliana
Database: miEAA, miRBase Cluster precursor

microRNAs (2):
- ath-MIR169c
- ath-MIR869
